Disease: squamous cell neoplasm
Species: Danio rerio
Database: Alliance of Genome Resources disease annotations
Description: A cell type benign neoplasm composed_of epithelial cells located in the ectodermal or endodermal cells linking body cavities.
Identifier: DOID:3168
Synonyms: epidermoid cell tumor; squamous cell neoplasms; squamous cell tumor
Parent terms: is a cell type benign neoplasm; is a Glandular and Epithelial Neoplasms
Child terms with annotated genes: acanthoma (5); squamous cell carcinoma (404); papilloma (106); papillary carcinoma (7)
Further genes annotated only to more specific terms: 501
Evidence codes: IEA electronic annotation

Associated genes (1):
- strap (serine/threonine kinase receptor associated protein): implicated via orthology, IEA based on STRAP (Hsa)
